Organism: Homo sapiens
Source: LncTarD

Negatively regulated targets (1):
- DANCR (differentiation antagonizing non-protein coding RNA): Esophagus squamous cell carcinoma, transcriptional regulation, angiogenesis(-); PMID 32341351

Regulator (lncRNA or gene): ZNF750 (zinc finger protein 750)
